BANP
Homo sapiens, miEAA, TransmiR Transcription factors precursor

microRNAs (12):
hsa-mir-8083, hsa-mir-8089, hsa-mir-532, hsa-mir-933, hsa-mir-3921, hsa-mir-4671, hsa-mir-222, hsa-mir-221, hsa-mir-188, hsa-mir-196a-1, hsa-mir-7111, hsa-mir-4485
